Phenotype: Osteoarthritis of the small joints of the hand
Species: Homo sapiens
Database: Human Phenotype Ontology gene annotations
Identifier: HP:0004268
Parent terms: is a Osteoarthritis; is a Abnormal phalangeal joint morphology of the hand
Child terms with annotated genes: Osteoarthritis of the first carpometacarpal joint (1); Osteoarthritis of the distal interphalangeal joint (2)

Genes with this phenotype in their diseases (4):
- MATN3 (matrilin 3): Multiple epiphyseal dysplasia type 5 (ORPHA:93311, occasional)
- SMAD3 (SMAD family member 3): Aneurysm-osteoarthritis syndrome (ORPHA:284984, frequent)
- TFR2 (transferrin receptor 2): TFR2-related hemochromatosis (ORPHA:225123, occasional)
- TRPV4 (transient receptor potential cation channel subfamily V member 4): Familial digital arthropathy-brachydactyly (ORPHA:85169, very frequent)

Further genes annotated to more specific terms (2):
ASPN, TRAPPC2
